Distal lower limb muscle weakness
Homo sapiens, DisGeNET, all sources

UMLS: C1836450
Class: Finding

Score 0.1 to 0.3 (49):
CHAT COL13A1 DES DYNC1H1 FLNC GARS1 GJB1 HARS1 HINT1 HSPB1 IGHMBP2 MAPT MME MPV17 MT-ATP6 MYO9A NEFL PLEC PMP22 SLC18A3 SLC25A1 SNAP25 SPAST VAMP1 TPM3
DYSF TCAP HSPB3 MYOT MFN2 GNE PNPLA6 PNKP HSPB8 BSCL2 GMPPB ATL1 TDP1 SCYL1 SLC5A7 REEP1 FGD4 ADSS1 CPT1C SYT2 IBA57 ANO5 AGRN CHCHD10
